Organism: Homo sapiens
Source: Harmonizome dataset ENCODE Transcription Factor Targets (part 4 of 4)
Set type: transcription factor
Association: target gene-transcription factor associations by binding of transcription factor near transcription start site of gene
Measurement: transcription factor DNA-binding by ChIP-seq

Genes, continued:
LGMN, LGR4, LGR5, LGR6, LGSN, LHB, LHCGR, LHFPL1, LHFPL2, LHFPL3, LHFPL4, LHFPL5, LHFPL6, LHPP, LHX1, LHX2, LHX3, LHX4, LHX5, LHX6, LHX8, LHX9, LIAS, LIAT1, LIF,
LIFR, LIG1, LIG3, LIG4, LILRA1, LILRA2, LILRA3, LILRA5, LILRA6, LILRB1, LILRB3, LILRB4, LILRP2, LIM2, LIMA1, LIMCH1, LIMD1, LIMD2, LIME1, LIMK1, LIMK2, LIMS1, LIMS2, LIMS3, LIMS3-LOC440895,
LIMS4, LIN28A, LIN28B, LIN37, LIN52, LIN54, LIN7A, LIN7B, LIN7C, LIN9, LINC00028, LINC00029, LINC00051, LINC00092, LINC00102, LINC00111, LINC00112, LINC00113, LINC00114, LINC00115, LINC00158, LINC00159, LINC00160, LINC00161, LINC00163,
LINC00173, LINC00184, LINC00189, LINC00200, LINC00207, LINC00221, LINC00222, LINC00226, LINC00229, LINC00235, LINC00239, LINC00240, LINC00242, LINC00244, LINC00251, LINC00254, LINC00261, LINC00265, LINC00272, LINC00273, LINC00293, LINC00299, LINC00303, LINC00304, LINC00307,
LINC00308, LINC00309, LINC00310, LINC00311, LINC00312, LINC00313, LINC00314, LINC00317, LINC00319, LINC00320, LINC00323, LINC00324, LINC00326, LINC00327, LINC00336, LINC00339, LINC00347, LINC00410, LINC00421, LINC00426, LINC00442, LINC00460, LINC00466, LINC00467, LINC00469,
LINC00470, LINC00471, LINC00472, LINC00473, LINC00475, LINC00477, LINC00479, LINC00482, LINC00485, LINC00486, LINC00487, LINC00494, LINC00511, LINC00515, LINC00518, LINC00520, LINC00523, LINC00525, LINC00526, LINC00574, LINC00575, LINC00583, LINC00588, LINC00589, LINC00593,
LINC00596, LINC00612, LINC00619, LINC00652, LINC00696, LINC00851, LINC00852, LINC01011, LINC01121, LINC01148, LINC01194, LINC01465, LINC01546, LINC01547, LINC01548, LINC01550, LINC01551, LINC01554, LINC01555, LINC01558, LINC01559, LINC01565, LINC01588, LINC01590, LINC01599,
LINC01600, LINC01618, LINC01621, LINC01816, LINC02210, LINC02249, LINC02381, LINC02389, LINC02393, LINC02693, LINC02694, LINC02716, LINC02817, LINC02860, LINC02870, LINC02872, LINC02875, LINC02880, LINC02897, LINC02901, LINC02902, LINC02903, LINC02908, LINC02909, LINC02913,
LINC02914, LINC02915, LINC03033, LINC03040, LINC03042, LINC03122, LINC03124, LINC03147, LINGO1, LINGO2, LINGO3, LINGO4, LINS1, LIPA, LIPC, LIPE, LIPF, LIPG, LIPH, LIPJ, LIPK, LIPM, LIPN, LIPT1, LIPT2,
LITAF, LIX1, LIX1L, LKAAEAR1, LLGL1, LLGL2, LLPH, LMAN1, LMAN1L, LMAN2, LMAN2L, LMBR1, LMBR1L, LMBRD1, LMBRD2, LMCD1, LMF1, LMF2, LMLN, LMNA, LMNB1, LMNB2, LMNTD1, LMNTD2, LMO1,
LMO2, LMO3, LMO4, LMO7, LMOD1, LMOD2, LMOD3, LMTK1, LMTK2, LMTK3, LMX1A, LMX1B, LNP1, LNPEP, LNPK, LNX1, LNX2, LOC100093631, LOC100126784, LOC100128076, LOC100128164, LOC100128176, LOC100128239, LOC100128288, LOC100128361,
LOC100128398, LOC100128531, LOC100128554, LOC100128593, LOC100128682, LOC100128714, LOC100128993, LOC100129027, LOC100129034, LOC100129046, LOC100129055, LOC100129083, LOC100129148, LOC100129216, LOC100129316, LOC100129345, LOC100129361, LOC100129518, LOC100129520, LOC100129534, LOC100129550, LOC100129617, LOC100129620, LOC100129917, LOC100129924,
LOC100129931, LOC100130093, LOC100130238, LOC100130298, LOC100130301, LOC100130357, LOC100130417, LOC100130451, LOC100130673, LOC100130691, LOC100130700, LOC100130705, LOC100130872, LOC100130880, LOC100130899, LOC100130950, LOC100130987, LOC100130992, LOC100131047, LOC100131289, LOC100131347, LOC100131496, LOC100131564, LOC100131635, LOC100131655,
LOC100131691, LOC100132062, LOC100132077, LOC100132111, LOC100132146, LOC100132215, LOC100132287, LOC100132352, LOC100132356, LOC100132741, LOC100132781, LOC100132831, LOC100132891, LOC100133050, LOC100133091, LOC100133267, LOC100133286, LOC100133315, LOC100133331, LOC100133461, LOC100133920, LOC100134317, LOC100134368, LOC100134868, LOC100190940,
LOC100192426, LOC100240734, LOC100240735, LOC100268168, LOC100270746, LOC100270804, LOC100271832, LOC100272216, LOC100272217, LOC100286922, LOC100287015, LOC100287036, LOC100287042, LOC100287632, LOC100287704, LOC100287792, LOC100287834, LOC100287846, LOC100287944, LOC100288069, LOC100288123, LOC100288181, LOC100288570, LOC100288637, LOC100288748,
LOC100288778, LOC100288814, LOC100288842, LOC100288846, LOC100288911, LOC100288974, LOC100289230, LOC100289361, LOC100289473, LOC100289495, LOC100289511, LOC100289561, LOC100289650, LOC100289656, LOC100289673, LOC100294362, LOC100303749, LOC100335030, LOC100379224, LOC100499194, LOC100499484, LOC100499489, LOC100505474, LOC100505478, LOC100505549,
LOC100505622, LOC100505658, LOC100505666, LOC100505715, LOC100505716, LOC100505718, LOC100505767, LOC100505782, LOC100505795, LOC100505835, LOC100505841, LOC100505918, LOC100505978, LOC100506023, LOC100506071, LOC100506083, LOC100506085, LOC100506124, LOC100506136, LOC100506178, LOC100506207, LOC100506314, LOC100506321, LOC100506368, LOC100506384,
LOC100506388, LOC100506422, LOC100506469, LOC100506472, LOC100506474, LOC100506497, LOC100506548, LOC100506585, LOC100506688, LOC100506713, LOC100506746, LOC100506801, LOC100506804, LOC100506844, LOC100506895, LOC100506990, LOC100507053, LOC100507091, LOC100507140, LOC100507156, LOC100507194, LOC100507217, LOC100507250, LOC100507334, LOC100507346,
LOC100507351, LOC100507373, LOC100507377, LOC100507389, LOC100507391, LOC100507424, LOC100507462, LOC100507472, LOC100507501, LOC100507557, LOC100507564, LOC100507577, LOC100507600, LOC100507634, LOC100507651, LOC100533997, LOC100630918, LOC100630923, LOC100631378, LOC100652768, LOC100652770, LOC100652824, LOC101928991, LOC102288414, LOC102723545,
LOC102723903, LOC113230, LOC115110, LOC143188, LOC143666, LOC145474, LOC145783, LOC145837, LOC145845, LOC146481, LOC146513, LOC148413, LOC148696, LOC148709, LOC149950, LOC150776, LOC150935, LOC151174, LOC151475, LOC151484, LOC152225, LOC152586, LOC153684, LOC153910, LOC154449,
LOC154761, LOC154872, LOC155060, LOC157273, LOC158435, LOC200726, LOC200772, LOC202181, LOC220729, LOC221122, LOC253044, LOC253573, LOC256880, LOC257396, LOC283038, LOC283194, LOC283299, LOC283332, LOC283335, LOC283440, LOC283683, LOC283710, LOC283731, LOC283856, LOC283922,
LOC284009, LOC284023, LOC284080, LOC284294, LOC284395, LOC284412, LOC284578, LOC284632, LOC284648, LOC284788, LOC284798, LOC284837, LOC284865, LOC284933, LOC284950, LOC285000, LOC285074, LOC285484, LOC285593, LOC285626, LOC285627, LOC285629, LOC285692, LOC285740, LOC285768,
LOC285847, LOC286059, LOC286094, LOC286114, LOC286189, LOC286190, LOC286238, LOC286359, LOC286367, LOC286370, LOC286437, LOC338963, LOC339298, LOC339529, LOC339568, LOC339593, LOC339666, LOC339803, LOC339807, LOC339874, LOC339975, LOC340017, LOC340074, LOC340107, LOC340113,
LOC340357, LOC341056, LOC344967, LOC374443, LOC375196, LOC388242, LOC388553, LOC388942, LOC389033, LOC389247, LOC389332, LOC389705, LOC389765, LOC389906, LOC391322, LOC392196, LOC392232, LOC392364, LOC399715, LOC399815, LOC400548, LOC400654, LOC400655, LOC400927, LOC400940,
LOC400958, LOC401010, LOC401052, LOC401127, LOC401134, LOC401177, LOC401320, LOC401324, LOC401463, LOC407835, LOC439994, LOC440028, LOC440117, LOC440173, LOC440300, LOC440434, LOC440461, LOC440600, LOC440700, LOC440895, LOC440896, LOC440910, LOC441204, LOC441242, LOC441455,
LOC441601, LOC441666, LOC442028, LOC442132, LOC442497, LOC493754, LOC494127, LOC494141, LOC541473, LOC554206, LOC554223, LOC574538, LOC606724, LOC613037, LOC613038, LOC63930, LOC641367, LOC641746, LOC642236, LOC642361, LOC642846, LOC642852, LOC643201, LOC643339, LOC643387,
LOC643486, LOC643542, LOC643733, LOC643770, LOC643923, LOC644145, LOC644172, LOC644189, LOC644554, LOC644656, LOC644838, LOC644936, LOC644961, LOC645166, LOC645434, LOC645513, LOC645949, LOC646214, LOC646268, LOC646471, LOC646626, LOC646762, LOC646862, LOC646903, LOC646938,
LOC646999, LOC647323, LOC647859, LOC648691, LOC648987, LOC649133, LOC652276, LOC653160, LOC653486, LOC653653, LOC654342, LOC727710, LOC727896, LOC727924, LOC728024, LOC728084, LOC728175, LOC728323, LOC728392, LOC728554, LOC728613, LOC728730, LOC728739, LOC728743, LOC728752,
LOC728819, LOC729506, LOC729603, LOC729609, LOC729737, LOC729739, LOC729911, LOC729950, LOC729966, LOC729970, LOC730101, LOC730102, LOC730668, LOC731424, LOC81691, LOC90246, LOC90784, LOC90834, LOC91450, LOC93432, LOC93622, LOH12CR2, LONP1, LONP2, LONRF1,
LONRF2, LONRF3, LORICRIN, LOX, LOXHD1, LOXL1, LOXL2, LOXL3, LOXL4, LPA, LPAL2, LPAR1, LPAR2, LPAR3, LPAR4, LPAR5, LPAR6, LPCAT1, LPCAT2, LPCAT3, LPCAT4, LPGAT1, LPIN1, LPIN2, LPIN3,
LPL, LPO, LPP, LPP-AS2, LPXN, LRAT, LRATD1, LRATD2, LRBA, LRCH1, LRCH2, LRCH3, LRCH4, LRCOL1, LRFN1, LRFN2, LRFN3, LRFN4, LRFN5, LRG1, LRGUK, LRIF1, LRIG1, LRIG2, LRIG3,
LRIT1, LRIT2, LRIT3, LRMDA, LRP1, LRP10, LRP11, LRP12, LRP1B, LRP2, LRP2BP, LRP3, LRP4, LRP5, LRP5L, LRP6, LRP8, LRPAP1, LRPPRC, LRR1, LRRC1, LRRC10, LRRC10B, LRRC14, LRRC14B,
LRRC15, LRRC17, LRRC18, LRRC2, LRRC20, LRRC23, LRRC24, LRRC25, LRRC26, LRRC27, LRRC28, LRRC3, LRRC30, LRRC32, LRRC34, LRRC36, LRRC37A3, LRRC37A5P, LRRC37B, LRRC37BP1, LRRC38, LRRC39, LRRC3B, LRRC3C, LRRC4,
LRRC40, LRRC41, LRRC42, LRRC43, LRRC45, LRRC46, LRRC47, LRRC49, LRRC4B, LRRC4C, LRRC52, LRRC55, LRRC56, LRRC57, LRRC58, LRRC59, LRRC61, LRRC63, LRRC66, LRRC69, LRRC7, LRRC70, LRRC71, LRRC72, LRRC73,
LRRC74A, LRRC75A, LRRC75B, LRRC8A, LRRC8B, LRRC8C, LRRC8C-DT, LRRC8D, LRRC8E, LRRC9, LRRCC1, LRRD1, LRRFIP1, LRRFIP2, LRRIQ1, LRRIQ3, LRRIQ4, LRRK1, LRRK2, LRRN1, LRRN2, LRRN3, LRRN4, LRRN4CL, LRRTM1,
LRRTM2, LRRTM3, LRRTM4, LRSAM1, LRTM1, LRTM2, LRTM3, LRTOMT, LRWD1, LSAMP, LSG1, LSM1, LSM10, LSM11, LSM12, LSM14A, LSM14B, LSM2, LSM3, LSM4, LSM5, LSM6, LSM7, LSMEM1, LSMEM2,
LSP1, LSR, LSS, LTA, LTA4H, LTAP1, LTB, LTB4R, LTB4R2, LTBP1, LTBP2, LTBP3, LTBP4, LTBR, LTC4S, LTF, LTK, LTN1, LTV1, LUC7L, LUC7L2, LUC7L3, LUM, LURAP1, LURAP1L,
LUZP1, LUZP2, LUZP4, LUZP6, LVRN, LXN, LY6D, LY6E, LY6E-DT, LY6G5B, LY6G5C, LY6G6C, LY6G6D, LY6G6E, LY6H, LY6K, LY6S-AS1, LY75, LY75-CD302, LY86, LY9, LY96, LYAR, LYG1, LYG2,
LYL1, LYN, LYNX1, LYPD1, LYPD2, LYPD3, LYPD4, LYPD5, LYPD6, LYPD6B, LYPD8, LYPLA1, LYPLA2, LYPLAL1, LYRM1, LYRM2, LYRM4, LYRM7, LYRM9, LYSMD1, LYSMD2, LYSMD3, LYSMD4, LYST, LYVE1,
LYZL2, LYZL4, LYZL6, LZIC, LZTFL1, LZTR1, LZTS1, LZTS2, LZTS3, M1AP, M6PR, MAB21L1, MAB21L2, MAB21L3, MAB21L4, MACC1, MACF1, MACIR, MACROD1, MACROD2, MACROD2-AS1, MACROH2A1, MACROH2A2, MAD1L1, MAD2L1,
MAD2L1BP, MAD2L2, MADCAM1, MADD, MAEA, MAEL, MAF, MAF1, MAFA, MAFB, MAFF, MAFG, MAFG-AS1, MAFK, MAG, MAGEA1, MAGEA10, MAGEA11, MAGEA12, MAGEA2, MAGEA2B, MAGEA3, MAGEA4, MAGEA5P, MAGEA6,
MAGEA8, MAGEA9, MAGEA9B, MAGEB1, MAGEB10, MAGEB16, MAGEB18, MAGEB2, MAGEB3, MAGEB4, MAGEB6, MAGEC2, MAGEC3, MAGED1, MAGED2, MAGED4, MAGED4B, MAGEE1, MAGEE2, MAGEF1, MAGEH1, MAGEL2, MAGI1, MAGI2, MAGI2-AS3,
MAGI3, MAGIX, MAGOH, MAGOHB, MAGT1, MAIP1, MAJIN, MAK, MAK16, MAL, MAL2, MALAT1, MALL, MALSU1, MALT1, MAMDC2, MAMDC4, MAML1, MAML2, MAML3, MAMLD1, MAMSTR, MAN1A1, MAN1A2, MAN1B1,
MAN1C1, MAN2A1, MAN2A2, MAN2B1, MAN2B2, MAN2C1, MANBA, MANBAL, MANEA, MANEAL, MANF, MANSC1, MANSC4, MAOA, MAOB, MAP10, MAP1A, MAP1B, MAP1LC3A, MAP1LC3B, MAP1LC3B2, MAP1LC3C, MAP1S, MAP2, MAP2K1,
MAP2K2, MAP2K3, MAP2K4, MAP2K5, MAP2K6, MAP2K7, MAP3K1, MAP3K10, MAP3K11, MAP3K12, MAP3K13, MAP3K14, MAP3K15, MAP3K2, MAP3K21, MAP3K3, MAP3K4, MAP3K5, MAP3K6, MAP3K7, MAP3K7CL, MAP3K8, MAP3K9, MAP4, MAP4K1,
MAP4K2, MAP4K3, MAP4K4, MAP4K5, MAP6, MAP6D1, MAP7, MAP7D1, MAP7D2, MAP9, MAPDA, MAPK1, MAPK10, MAPK11, MAPK12, MAPK13, MAPK14, MAPK15, MAPK1IP1L, MAPK3, MAPK4, MAPK6, MAPK7, MAPK8, MAPK8IP1,
MAPK8IP2, MAPK8IP3, MAPK9, MAPKAP1, MAPKAPK2, MAPKAPK3, MAPKAPK5, MAPKAPK5-AS1, MAPKBP1, MAPRE1, MAPRE2, MAPRE3, MAPT, MARCHF1, MARCHF11, MARCHF2, MARCHF3, MARCHF4, MARCHF5, MARCHF6, MARCHF7, MARCHF8, MARCHF9, MARCKS, MARCKSL1,
MARCO, MARF1, MARK1, MARK2, MARK2P9, MARK3, MARK4, MARS1, MARS2, MARVELD1, MARVELD2, MARVELD3, MAS1, MASP1, MASP2, MAST1, MAST2, MAST3, MAST4, MASTL, MAT1A, MAT2A, MAT2B, MATCAP1, MATCAP2,
MATK, MATN1, MATN2, MATN3, MATN4, MATR3, MAU2, MAVS, MAX, MAZ, MB, MB21D2, MBD1, MBD2, MBD3, MBD3L3, MBD3L4, MBD3L5, MBD4, MBD5, MBD6, MBIP, MBL1P, MBLAC1, MBLAC2,
MBNL1, MBNL2, MBNL3, MBOAT1, MBOAT2, MBOAT4, MBOAT7, MBP, MBTD1, MBTPS1, MBTPS2, MC1R, MC2R, MC3R, MC4R, MC5R, MCAM, MCAT, MCC, MCCC1, MCCC2, MCCD1, MCEE, MCEMP1, MCF2,
MCF2L, MCF2L-AS1, MCF2L2, MCFD2, MCHR1, MCHR2, MCIDAS, MCL1, MCM10, MCM2, MCM3, MCM3AP, MCM3AP-AS1, MCM4, MCM5, MCM6, MCM7, MCM8, MCM9, MCMBP, MCMDC2, MCOLN1, MCOLN2, MCOLN3, MCPH1,
MCRIP1, MCRIP2, MCRS1, MCTP1, MCTP2, MCTS1, MCTS2, MCU, MCUB, MCUR1, MDC1, MDFI, MDFIC, MDGA1, MDGA2, MDH1, MDH1B, MDH2, MDK, MDM2, MDM4, MDN1, MDP1, MDS2, ME1,
ME2, ME3, MEA1, MEAF6, MECOM, MECP2, MECR, MED1, MED10, MED11, MED12, MED12L, MED13, MED13L, MED14, MED15, MED16, MED17, MED18, MED19, MED20, MED21, MED22, MED23, MED24,
MED25, MED26, MED27, MED28, MED29, MED30, MED31, MED4, MED6, MED7, MED8, MED9, MEDAG, MEF2A, MEF2B, MEF2C, MEF2D, MEFV, MEG3, MEG8, MEGF10, MEGF11, MEGF6, MEGF8, MEGF9,
MEI1, MEI4, MEIG1, MEIOB, MEIOC, MEIS1, MEIS2, MEIS3, MEIS3P1, MELK, MELTF, MELTF-AS1, MEMO1, MEN1, MEOX1, MEOX2, MEP1B, MEPCE, MEPE, MERTK, MESD, MESP1, MESP2, MEST, MESTIT1,
MET, METAP1, METAP1D, METAP2, METRN, METRNL, METTL1, METTL13, METTL14, METTL15, METTL16, METTL17, METTL18, METTL21A, METTL21C, METTL22, METTL23, METTL24, METTL25, METTL26, METTL2A, METTL2B, METTL3, METTL4, METTL5,
METTL6, METTL8, METTL9, MEX3A, MEX3B, MEX3C, MEX3D, MFAP1, MFAP2, MFAP3, MFAP3L, MFAP4, MFAP5, MFF, MFGE8, MFHAS1, MFN1, MFN2, MFNG, MFRP, MFSD1, MFSD11, MFSD12, MFSD2A, MFSD2B,
MFSD6, MFSD6L, MFSD8, MGA, MGARP, MGAT1, MGAT2, MGAT3, MGAT4A, MGAT4B, MGAT4C, MGAT5, MGAT5B, MGC12916, MGC15885, MGC16025, MGC16275, MGC2889, MGC45800, MGC72080, MGLL, MGME1, MGMT, MGP, MGRN1,
MGST1, MGST2, MGST3, MIA, MIA-RAB4B, MIA2, MIA3, MIAT, MIB1, MIB2, MICAL1, MICAL2, MICAL3, MICALL1, MICALL2, MICOS10, MICOS10-NBL1, MICOS13, MICU1, MICU2, MICU3, MID1, MID1IP1, MID2, MIDEAS,
MIDN, MIEF1, MIEF2, MIEN1, MIER1, MIER2, MIER3, MIF, MIF4GD, MIGA1, MIGA2, MIIP, MILR1, MIMS1, MIMS2, MIMT1, MINAR1, MINDY1, MINDY2, MINDY3, MINDY4, MINK1, MINPP1, MIOS, MIOX,
MIP, MIPEP, MIPOL1, MIR1-1, MIR1-1HG, MIR100, MIR100HG, MIR101-1, MIR101-2, MIR103A1, MIR103A2, MIR103B1, MIR103B2, MIR105-1, MIR105-2, MIR106A, MIR106B, MIR107, MIR10A, MIR10B, MIR1178, MIR1179, MIR1180, MIR1181, MIR1182,
MIR1184-1, MIR1184-2, MIR1184-3, MIR1193, MIR1197, MIR1199, MIR1200, MIR1204, MIR1205, MIR1206, MIR1207, MIR1208, MIR122, MIR1224, MIR1225, MIR1226, MIR1227, MIR1228, MIR1229, MIR1231, MIR1233-1, MIR1233-2, MIR1234, MIR1236, MIR1237,
MIR1238, MIR124-1, MIR124-2, MIR124-3, MIR1243, MIR1244-1, MIR1244-2, MIR1244-3, MIR1245A, MIR1245B, MIR1246, MIR1247, MIR1248, MIR1249, MIR1250, MIR1252, MIR1253, MIR1256, MIR1257, MIR1258, MIR125A, MIR125B1, MIR125B2, MIR126, MIR1260A,
MIR1260B, MIR1262, MIR1264, MIR1265, MIR1266, MIR127, MIR1270, MIR1272, MIR1275, MIR1277, MIR1278, MIR1279, MIR128-2, MIR1281, MIR1282, MIR1283-1, MIR1283-2, MIR1284, MIR1286, MIR1287, MIR1289-2, MIR129-1, MIR129-2, MIR1292, MIR1293,
MIR1298, MIR1301, MIR1304, MIR1306, MIR1307, MIR130A, MIR130B, MIR132, MIR1322, MIR1323, MIR1324, MIR133A2, MIR133B, MIR134, MIR1343, MIR135A1, MIR135A2, MIR135B, MIR136, MIR137, MIR138-1, MIR138-2, MIR139, MIR140, MIR141,
MIR142, MIR143, MIR144, MIR145, MIR1468, MIR1469, MIR146A, MIR146B, MIR1470, MIR1471, MIR147A, MIR148A, MIR148B, MIR149, MIR150, MIR152, MIR153-1, MIR153-2, MIR1537, MIR1538, MIR1539, MIR154, MIR155, MIR155HG, MIR15A,
MIR15B, MIR16-1, MIR16-2, MIR17, MIR17HG, MIR181A1, MIR181A2HG, MIR181B1, MIR181B2, MIR181C, MIR181D, MIR182, MIR183, MIR184, MIR185, MIR187, MIR188, MIR18A, MIR18B, MIR1908, MIR1909, MIR190A, MIR190B, MIR191, MIR1910,
MIR1911, MIR1912, MIR1913, MIR1915, MIR1915HG, MIR192, MIR193A, MIR193B, MIR194-1, MIR194-2, MIR195, MIR196A1, MIR196A2, MIR196B, MIR197, MIR1976, MIR199A1, MIR199A2, MIR199B, MIR19A, MIR19B1, MIR19B2, MIR200A, MIR200B, MIR200C,
MIR202, MIR203A, MIR203B, MIR204, MIR205, MIR2052, MIR2054, MIR205HG, MIR208A, MIR208B, MIR20A, MIR20B, MIR21, MIR210, MIR210HG, MIR211, MIR2110, MIR2114, MIR2116, MIR212, MIR214, MIR215, MIR216A, MIR218-1, MIR218-2,
MIR219A1, MIR219A2, MIR219B, MIR22, MIR221, MIR222, MIR223, MIR2276, MIR2277, MIR2278, MIR22HG, MIR2392, MIR23A, MIR23AHG, MIR23B, MIR23C, MIR24-1, MIR24-2, MIR25, MIR2682, MIR26A1, MIR26A2, MIR26B, MIR27A, MIR27B,
MIR2861, MIR2909, MIR296, MIR298, MIR299, MIR29A, MIR29B1, MIR29B2, MIR29C, MIR300, MIR301A, MIR301B, MIR302F, MIR3064, MIR3065, MIR3074, MIR30B, MIR30C1, MIR30D, MIR30E, MIR31, MIR3115, MIR3117, MIR3119-1, MIR3119-2,
MIR3120, MIR3121, MIR3122, MIR3124, MIR3125, MIR3127, MIR3128, MIR3129, MIR3130-1, MIR3130-2, MIR3131, MIR3134, MIR3138, MIR3140, MIR3141, MIR3142, MIR3143, MIR3145, MIR3146, MIR3147, MIR3148, MIR3150A, MIR3150B, MIR3151, MIR3153,
MIR3154, MIR3155A, MIR3155B, MIR3156-1, MIR3156-2, MIR3156-3, MIR3158-1, MIR3158-2, MIR3162, MIR3165, MIR3167, MIR3169, MIR3170, MIR3173, MIR3175, MIR3176, MIR3177, MIR3178, MIR3180-1, MIR3180-2, MIR3180-3, MIR3180-4, MIR3180-5, MIR3183, MIR3184,
MIR3185, MIR3186, MIR3187, MIR3188, MIR3189, MIR3190, MIR3191, MIR3192, MIR3193, MIR3194, MIR3196, MIR3197, MIR3198-2, MIR3199-1, MIR3199-2, MIR31HG, MIR32, MIR3200, MIR3201, MIR3202-1, MIR3202-2, MIR320A, MIR320B1, MIR320B2, MIR320C1,
MIR320D1, MIR320D2, MIR323A, MIR323B, MIR324, MIR328, MIR329-1, MIR329-2, MIR330, MIR331, MIR335, MIR337, MIR338, MIR339, MIR33A, MIR33B, MIR340, MIR345, MIR346, MIR34A, MIR34B, MIR34C, MIR3529, MIR3591, MIR3605,
MIR3609, MIR3610, MIR3612, MIR3613, MIR3614, MIR3615, MIR3616, MIR3618, MIR3619, MIR362, MIR3620, MIR3621, MIR3622A, MIR3622B, MIR363, MIR3646, MIR3648-1, MIR3649, MIR3650, MIR3651, MIR3652, MIR3653, MIR3654, MIR3655, MIR3656,
MIR3658, MIR3659, MIR365A, MIR365B, MIR3660, MIR3661, MIR3663, MIR3664, MIR3665, MIR3667HG, MIR3668, MIR3671, MIR3675, MIR3677, MIR3678, MIR3680-1, MIR3684, MIR3685, MIR3687-1, MIR3689A, MIR3689B, MIR3689C, MIR3689D1, MIR3689D2, MIR3689E,
MIR3689F, MIR369, MIR3690, MIR3691, MIR3692, MIR3714, MIR373, MIR374B, MIR374C, MIR375, MIR376A1, MIR376A2, MIR376B, MIR376C, MIR377, MIR378C, MIR378D1, MIR378D2, MIR378E, MIR378F, MIR379, MIR380, MIR381, MIR382, MIR384,
MIR3907, MIR3908, MIR3909, MIR3911, MIR3912, MIR3913-1, MIR3913-2, MIR3914-1, MIR3914-2, MIR3917, MIR3918, MIR3919, MIR3920, MIR3921, MIR3922, MIR3925, MIR3928, MIR3935, MIR3936, MIR3936HG, MIR3938, MIR3939, MIR3940, MIR3941, MIR3942,
MIR3943, MIR3944, MIR3945, MIR3960, MIR3973, MIR3974, MIR3975, MIR3976, MIR3978, MIR409, MIR410, MIR411, MIR412, MIR421, MIR423, MIR424, MIR425, MIR4251, MIR4252, MIR4253, MIR4254, MIR4255, MIR4256, MIR4257, MIR4258,
MIR4260, MIR4261, MIR4262, MIR4263, MIR4264, MIR4265, MIR4266, MIR4267, MIR4453HG, MIR646HG, MIR9-1HG, MIR9-2HG, MISO1, MIX23, MOSMO, MPIG6B, MRM2, MRNIP, MRPL58, MTARC1, MTARC2, MTLN, MTNAP1, MTRES1, MTRFR,
MUCL3, MYG1, MYORG, MYRF-AS1, NALF1, NALF2, NAXD, NAXE, NCBP3, NDUFAF8, NEXMIF, NHSL1-AS1, NHSL3, NIBAN1, NIBAN2, NIBAN3, NICOL1, NIPSNAP2, NKAPD1, NMRAL2P, NOCT, NOP53, NOPCHAP1, NRAD1, NSG2,
NTMT2, ODAD1, ODAD2, ODAD3, ODAPH, ODR4, OGA, OTOAP1, OTULINL, PABIR1, PABIR2, PABIR3, PAK6-AS1, PALM2AKAP2, PATJ, PAX6-AS1, PAXX, PCARE, PCLAF, PCOTH, PEAK3, PEX39, PGBDF, PGCKA1, PGGHG,
PHAF1, PHETA1, PHETA2, PHF24, PICSAR, PIERCE1, PIERCE2, PIMREG, PJVK, PKD1L1-AS1, PLAAT1, PLAAT2, PLAAT5, PLEKHG7, PLPPR1, PLPPR2, PLPPR4, PLPPR5, POFUT3, POFUT4, POGLUT2, POGLUT3, POLR1G, POPDC1, POPDC1-AS1,
POU2AF3, PPP3CA-DT, PRDM10-DT, PRECSIT, PRMT2IP, PRORP, PRXL2A, PRXL2B, PRXL2C, PSMA3-AS1, PSME3IP1, PUDP, PUM3, PVALEF, PZP2P, QNG1, QTGAL, QTMAN, RAB5IF, RACK1, RADX, RAMAC, RBIS, REDIC1, RELCH,
RESF1, RETREG1, RETREG2, RETREG3, REX1BD, REXO6P, RFLNA, RFLNB, RHEX, RIDA, RIGI, RIMOC1, RIOX1, RIOX2, RIPOR1, RIPOR2, RIPOR3, RLIG1, RMC1, RMP64, RNASE2CP, RNF32-DT, RPP38-DT, RRM2, RTL10,
RTL6, RTL8A, RTL8B, RTL8C, RTRAF, RUBCN, RUBCNL, RUMY1, RUMY2, RUMY4, RUSF1, S1PR3, SACK1A, SACK1B, SACK1C, SACK1D, SACK1E, SACK1F, SACK1G, SACK1H, SAMTOR, SANBR, SAXO5, SAXO6, SELENOH,
SELENOI, SEPTIN14P20, SEPTIN4, SERTM2, SGF29, SHFL, SHISAL1, SHISAL2A, SHISAL2B, SHLD1, SHLD2, SHLD2P1, SHLD2P3, SHTN1, SINHCAF, SIRAL1, SIRAL2, SLC19A4P, SLC33A2, SLC49A3, SLC49A4, SLC60A1, SLC60A2, SLC61A1, SLC67A2,
SLC71A1, SLC71A2, SLC71A3P, SLC75A1, SLEAR, SLF1, SLF2, SLIRP-OT1, SLX9, SMIM26, SMIM29, SMIM45, SNHG28, SNHG29, SNHG32, SNORC, SNORD138, SOFU1, SPACA9, SPACDR, SPATA31F1, SPATA31G1, SPATA31H1, SPATA31J1, SPATA46,
SPEM2, SPEN-AS1, SPINDOC, SPMAP1, SPMIP2, SPMIP3, SPMIP4, SPMIP6, SPMIP7, SPOUT1, SPRING1, STEEP1, STMP1, STPG3, STPG4, STUM, STYXL2, SVBP, SYNE3, TAFA2, TAFA3, TAFA4, TAFA5, TAMALIN, TASL,
TASOR, TASOR2, TCIM, TEDC1, TEDC2, TEKTIP1, TEKTL1, TENT5A, TENT5B, TENT5C, TENT5D, TEPSIN, TERB1, TERB2, TEX44, TEX47, TEX55, TEX56P, TIMCC, TIMM29, TLCD3A, TLCD3B, TLE5, TLNRD1, TMEM121B,
TMEM131L, TMEM132E-DT, TMEM250, TMEM266, TMEM267, TMEM268, TMEM272, TMEM273, TMEM277P, TMEM94, TMT1A, TMT1B, TNFRSF10A-DT, TOGARAM1, TOGARAM2, TOP6BL, TRAPPC14, TRIR, TRMO, TRMT9B, TSLIG2, TSLIG3A, TSLIG3B, TSLIG3C, TSPOAP1,
TWNK, UQCC4, UQCC6, USF3, UTP25, UTP4, VCF1, VCF2, VEGFD, VIRMA, VMA22, VPS26C, VPS35L, VPS50, VSIR, VXN, WASHC2A, WASHC2C, WASHC3, WASHC4, WASHC5, WDCP, WDR97, WHRN, XTBD1,
YJU2, YJU2B, YWHAH-AS1, ZBED11, ZBED8L, ZC3H11D, ZFTA, ZFTRAF1, ZNF22-AS1, ZNF473CR, ZNF875, ZNG1A, ZNG1B, ZNG1C, ZNG1E, ZNG1F, ZSWIM9

Gene set: CTCF
CCCTC-binding factor (zinc finger protein). This gene is a member of the BORIS + CTCF gene family and encodes a transcriptional regulator protein with 11 highly conserved zinc finger (ZF) domains. This nuclear protein is able to use different combinations of the ZF domains to bind different DNA target sequences and proteins. Depending upon the context of the site, the protein can bind a histone acetyltransferase (HAT)-containing complex and function as a transcriptional activator or bind a histone deacetylase (HDAC)-containing complex and function as a transcriptional repressor. If the protein is bound to a transcriptional insulator element, it can block communication between enhancers and upstream promoters, thereby regulating imprinted expression. Mutations in this gene have been associated with invasive breast cancers, prostate cancers, and Wilms' tumors. Alternatively spliced transcript variants encoding different isoforms have been found for this gene. [provided by RefSeq, Jul 2010] (NCBI Entrez Gene Database, 10664)
Link: http://www.ncbi.nlm.nih.gov/gene/10664
